severe combined immunodeficiency 104
Rattus norvegicus, Rat Genome Database disease ontology annotations

A severe combined immunodeficiency that is characterized by the onset of recurrent infections in early infancy and that has material basis in homozygous or compound heterozygous mutation in the interleukin-7 receptor gene (IL7R) on chromosome 5p13.

Identifier: DOID:0090014
Synonyms: autosomal recessive T cell-negative, B-cell negative, NK cell-positive SCID; autosomal recessive T cell-negative, B-cell positive, NK cell-positive SCID; IL-7R; IMD104; immunodeficiency 104; interleukin-7 receptor alpha deficiency
Parent terms: is a autosomal recessive disease; is a severe combined immunodeficiency
Evidence codes: ISO sequence orthology; ISS sequence or structural similarity

Genes annotated directly (5):
- Coro1a (coronin 1A): ISS from MouseDO
- Rag1 (recombination activating 1): ISO from ClinVar PMID:24033266
- Jak3 (Janus kinase 3): ISS from MouseDO
- Ptprc (protein tyrosine phosphatase, receptor type, C): ISO from ClinVar PMID:10700239; ISO from ClinVar PMID:28492532
- Il7r (interleukin 7 receptor): ISO from CTD; ISO from OMIM; ISO from ClinVar PMID:15661025
